Organism: Homo sapiens
Source: DIANA-TarBase v9 (part 3 of 4)

Targets supported by HITS-CLIP, PAR-CLIP, continued:
HSPB1, HAS2, LRRN1, ARRDC1, AP1G1, MYD88, ZMAT2, ANKRD12, RNF34, GALNT18, UBA6, MIA3, NAB1, ARHGEF18, ARTN, E2F1, ATG5, WIPF2, CBLL1, CDS2, HUWE1, PARP9, CD81, NRBP2, FAM234B,
ZNF12, ZC3H13, TRA2B, GEN1, RNF44, BIVM-ERCC5, SNX3, ZBTB24, PSMB7, SCAPER, ZNF282, CNOT7, EAF1, COMT, AP2S1, STBD1, NMT2, TNFAIP3, CDC42BPA, ZNF354B, RNF126, SEC23A, MARCHF9, EPHB4, TRAFD1,
BFAR, S1PR2, RESF1, PDIA6, RTF2, KRT7, C3orf52, TFG, MDFIC, CSNK2A2, KDM1B, RMND5A, TNFRSF11A, PDIA4, TEP1, SHANK3, GNAZ, TOMM70, PCDH1, PLA2G12A, C8orf58, PSMD2, VCP, GRSF1, PFKFB4,
SRSF10, PIAS2, CIT, EI24, OGDH, MSANTD3-TMEFF1, ATG4D, LTBR, TMC4, MSH3, KANSL2, PDZD8, VPS11, BAG4, CHTF8, PPP1R3B, ATRN, MGAT1, PSMD3, SLC37A1, NFYA, DCAF5, SIL1, SKIDA1, SCAP,
SUCO, GRB7, MRFAP1, DAG1, KAT6A, TSLIG3A, FHIP2B, DCAF1, DAXX, ITPKB, KDM1A, TMEM181, CPS1, RPS6KC1, SCG2, AP1S1, FMNL3, CKAP2L, SNX19, PIGS, SDCBP, KPNA3, NRTN, BRCA2, ENAH,
SUN2, PPIP5K1, ATG12, TFRC, TMED10, PTCD3, RCOR1, ANKS1A, BRIX1, TRAPPC3, CHPT1, PDCD4, RCC1L, BCLAF1, NUDT16L1, CEP126, SMIM10L1, ARHGAP27, PSD3, RCAN3, MAML1, CALM3, LCP1, SRRT, SLC45A4,
SENP2, MAPK1IP1L, RFC3, E2F8, TGS1, KIN, DCAKD, TRMT1L, DROSHA, WRNIP1, SLC39A9, PPM1A, CRACD, PLSCR3, PEDS1, TAX1BP1, ANKRD27, SMIM15, STX3, FKTN, HGSNAT, MSI2, SIPA1L3, HSPH1, NBEA,
ABCA2, UBA2, PPP2CB, IQGAP3, ISOC1, HJURP, PGAP2, YWHAB, VPS54, ARPC3, CTDSP2, NOC2L, LRPPRC, ANO6, ITGAV, POP7, CAMK2D, PSMD7, PRPSAP2, NBR1, CHST12, ST3GAL1, KLHDC7B, WDR73, VSIR,
MAPK8IP2, EIF1AD, LRFN3, MFN1, GAB1, HNRNPUL1, GOLM2, PIGBOS1, ARHGAP32, NRARP, GTF2B, GOT1, ERCC3, ASB13, PTPN14, DDX54, AZI2, ANKRD11, PAK2, IFIH1, PPP5C, ECE1, GORASP2, FOXJ2, SPECC1L,
KCNK6, SLC7A6, KCNH2, PPFIBP1, LETM1, NCOA3, ILF3, LATS1, ANKRD40, ZSWIM4, USP32, XPO4, DPY19L1, ATP1B2, STIMATE, EPHX1, CCDC93, EMC7, CELF2, FABP3, KLF5, EIF2AK3, BICRA, KLF2, PAM,
RDH11, AFF3, MTCH1, LRP12, ZNF382, TSPYL1, U2AF1, BRAP, FLRT3, RHPN2, DOP1B, MYB, FBXL12, PHB2, MCM5, CD47, SEL1L, FAM241B, SOX6, DXO, SIRT1, ZPR1, H4C14, PRP4K, SSH2,
LMF2, OSBPL9, ATMIN, SLC25A4, SYNE2, CORO1A, EFNA5, RNFT1, SH3TC1, TRAF3IP2, ZNF708, CROT, FANCI, SMYD4, SNX4, TRPS1, QPCTL, GUCY1A1, GRB2, DPP8, FBXO3, ADIPOR2, ATF3, EPN2, ERP29,
CYB5A, CUX1, CEP170, LAPTM5, TSG101, TRIM41, HAX1, RPRD1A, PKDCC, UNC119B, ANXA11, ZBTB11, GNAO1, SETDB1, NKAP, TMEM44, TMEM106A, CAMKK2, DHX32, SLC4A7, GRIN1, N4BP3, KLHL17, ADGRL2, ZDHHC23,
CASC3, LIPH, RNF169, COX15, PPHLN1, VPS13C, FOXO1, ARHGAP35, PARVA, USP25, PLA1A, RAB2A, SCRN3, DCAF6, STX7, PTDSS1, NUMB, SGK1, SCMH1, ICAM5, GK5, NAA10, SDC3, ATE1, DOK3,
TEX10, IFFO2, BIN3, HAPSTR1, PARS2, GOT2, REPS1, TBL1X, YBX2, FAM53B, LRP8, ADRB1, RBM47, KLHDC3, RPL4, LYSMD1, IDH3B, PITPNM2, CERS5, ACVR2B, DORIP1, STX5, GPR27, PRMT1, LGMN,
ARIH2, PFKFB2, NCOR2, CLIC5, MED1, TAF6L, FERMT2, MRPL28, CRYBG1, ANKRD50, FBXW8, HIP1R, INO80, ACP2, NKIRAS1, SYT1, VAPA, NAA80, NANP, NPEPL1, TMEM39A, KLHL18, HR, MTX3, PTPN12,
UBE2K, PPP4R3A, CNOT6, ZNF362, CAP1, SLC39A6, MAP3K4, MTR, GRAMD1B, CAT, ZYG11B, PEX6, SKA3, ZNF777, EMC9, TP53BP1, NFATC2, UHMK1, ZBTB2, SNX5, ZNF407, CD44, KBTBD7, MICAL1, CDC5L,
RBBP4, PDE5A, MYSM1, FBXO10, TNFAIP1, HDLBP, POLR1F, BRWD1, ENSG00000286268, PHRF1, USP20, USP31, TAP1, KCNQ2, PRNP, XRN2, PCNX4, LCA5L, RBM28, TANC1, FNBP1, INCENP, COQ9, GMIP, CTSL,
WDR13, PGD, AMIGO1, AMER1, SYT17, NXPH4, PSMD6, PRKCE, ARHGEF1, SOCS2, TNFRSF12A, OTULIN, RNF216, APP, NUP205, PEX1, ZFYVE26, RAD51C, RTL10, DDX5, NUP93, ERI2, AGPAT3, ERAP1, POLG,
GRK6, NET1, DCAF8, FCF1, AP2M1, SRA1, SURF1, NKX3-1, STAT1, PTPN21, VPS4A, NFIL3, TFPI, MEF2C, ANAPC7, AP3M2, PSMD10, PCSK7, SEC23IP, SIAH1, RASL10B, H4C11, ABL2, CBL, NRM,
NOTCH1, PPP1CB, NEURL1, SLC52A3, MPP2, UBTF, ZNF704, LLGL2, SPOPL, HTR3B, MATCAP1, TNFRSF11B, AXIN1, RER1, NR1D1, ST7, SPPL3, PYURF, EPS15, MACIR, RNF214, MKX, CPSF6, CCDC12, ZDHHC8,
ZZEF1, WWP1, IGDCC4, NDUFA9, TGFBR2, KIF16B, ATL3, RGL1, WAC, CSTB, NPNT, GALNT10, ARHGAP45, BCAT1, SP3, ACHE, TUBGCP4, NLGN2, FHOD1, CHM, ATF1, SKIC2, KLHL29, ACO2, COG4,
HMGXB4, TBK1, SIK3, KLHL9, NPAS2, GFM1, TEX264, GTPBP2, C1QTNF1, RBM38, RREB1, CISH, SPATA7, RPUSD3, TCFL5, ADCY9, CFAP263, TADA1, FAM120A, VPS8, TSHZ2, INTS3, SLX4IP, CPNE2, RFFL,
ENSG00000268533, TRIM71, KCTD3, SIDT2, YY1, ABCF2, EHD3, PNP, MORF4L1, NF2, MRPL36, CTNNB1, TARS1, PCYT2, IER5, SEPTIN2, SNAPC1, FBXL16, KCTD7, FBN2, FDFT1, QSER1, CNPPD1, RASGRP2, CDC20,
SAP130, ASAH1, CYB5R1, UFL1, NR1H2, TDRD7, PROCR, ATXN7L3, EXOC1, DHDDS, RACK1, B4GAT1, TCF25, H2BC8, RNF121, MAFK, FLCN, SPON2, ADAM19, SEC24A, FNTB, RGCC, LIMK2, ITM2C, AMPD2,
MCRS1, MYPN, LRRC14, KAT6B, MARK2, ACSL3, TTC1, AP2A2, DTD1, AAAS, CREBRF, ANGEL1, GRIA4, ZNF626, JKAMP, CPSF2, C6orf62, TACC1, RNASEK, MMP14, MUC5AC, RIMKLA, CDC73, CDK5R1, PJA2,
STRBP, FAM13B, ALPK3, SENP1, MTMR6, ZNF263, BKGD, NFX1, ZXDB, LMNA, ZNF207, CTDSP1, DYRK1B, PELI1, POU6F1, KIF3B, MIDEAS, NCAPD3, AKT3, YME1L1, ZC3H4, DUSP18, SHISA4, HNRNPDL, IFNAR1,
COG5, TJP3, SNRPB, ATP2B1, SPECC1, THAP2, OSBPL11, GPSM2, F11R, RNPEPL1, MIEN1, CTNNBIP1, NDUFV2, CSNK1G1, DEGS1, LRR1, ARF3, CDC50B, SKP1, HSPB6, PIK3IP1, STOX2, ERI3, SF3B3, ATG2B,
SYNPO, STARD4, SPTBN1, JADE1, HACD3, SMPD1, INTS8, NHS, TMEM63A, FA2H, TMEM68, CCSER1, RHOBTB2, POMGNT1, CBLC, DIPK1B, PPP4R3B, RASAL2, ASPH, EVI5L, ZSWIM6, PDE3A, PHLDB1, GCC2, ENSG00000241489,
PPP6R2, E2F3, KMT2A, ENO1, MARVELD2, USP38, CTNND2, DNAJC13, F2RL1, SIRT2, ZNF740, TIGD5, ACTL6A, TNRC6B, HMG20A, RNF13, FAM169A, SRGAP2, TNC, IKZF5, MBOAT1, ACBD3, RHBDF1, DIAPH2, MBNL3,
CDK4, PRKD2, NDUFA3, VMA12, ACTA1, EPC2, PAQR7, ARNT2, DCUN1D2, NAA60, POMT1, H4C15, DCAF11, VARS1, ZNF202, RPAP3, CLCN7, ADGRL1, TMCC1, RSBN1, GPR156, ATP7A, MOSPD1, THAP12, OPRL1,
ZNF778, ARFGEF3, DCPH1, FYRD1, SPTBN4, FITM2, JAGN1, PPP1R1B, PET100, FAM135A, RC3H2, PGAP3, SAMD12, DYNLL1, MAGED1, MTARC1, ROCK1, COPS7B, SPPL2B, VEZT, KIAA1217, LRRC8D, SUGP2, PRRG4, CNNM3,
MCMBP, MRTFA, SRPK1, SLC41A1, TMEM63B, ELP5, FOXO4, MUC6, SPAG9, TSPAN18, PAPOLG, ASH2L, CCDC6, METAP1, NEK6, ANP32A, DLG4, ERGIC1, REC8, CKAP5, ZNF624, GAS2L1, NUP98, TRAPPC14, PIK3CB,
CCT8, DNAJC27, MTHFD2, ATXN7L1, TCEA3, EDC3, HNRNPC, EHF, ZNF462, MICU1, MRFAP1L1, OCLN, UNC13C, METAP2, RAB7A, HSPA4, PPTC7, HBP1, ZNF445, DNAJC5, SNX25, LLGL1, CCDC47, COL18A1, TATDN2,
HERPUD1, GNAI2, IBTK, PGM2L1, PDHB, NKTR, TUBB4A, ZNF792, ZNF721, POLE3, RPP30, CACNB1, ABCA3, LAMA3, MOSMO, PCDHGC3, SPAG1, ASCC2, BANP, CDC50A, ATP5F1A, PLS1, ZNF609, ZNF546, ARHGAP26,
IP6K1, FAM161B, ZDHHC4, RBAK, ANGEL2, SEC62, TRIM23, CASZ1, ZNF143, FAR2, TLE3, MANBA, PURB, DUSP11, ACAA2, AGAP3, PABIR2, GLUL, TRAK1, NDST1, CENPE, MTPN, RRBP1, ZBED4, BCAR1,
SRP72, TFDP1, PPRC1, MRPL42, ANXA7, DTD2, ZNF160, PEA15, POLR2E, SLC60A1, LASP1, CHRNB1, IER3IP1, ITGA2, TRIM2, ESD, NCOA6, CDK5RAP1, GPR3, ETNK1, SLC35B2, OCRL, PIN1, FBXO8, RIMS3,
UBP1, CMTM7, CDK19, PPP1R37, EXTL2, SMC4, FBN1, FOXP4, PPP4R1, FCGBP, TBC1D24, SELENOF, SREBF2, USP21, FAM193A, PCYOX1, RBM22, R3HDM1, PIP4K2C, TSNAX, RRAGC, HIPK3, NOTCH3, FGF11, RPRD2,
LARP1, ATG2A, OLIG2, RPA2, CYP2R1, EIF3B, NRP2, BARD1, ADD3, MCM3, NAPB, PRR14L, CWC25, ARMC8, PTP4A2, EARS2, EYA1, FOXM1, BCL2L12, CTIF, UBR2, PICK1, KATNAL1, PIGW, HELZ,
ZNF506, PTPN11, RBM8A, DNAAF9, C14orf132, MMP15, FRS2, SLC35B1, CSPP1, VPS13D, GNL1, SIPA1, KIF1A, ZKSCAN8, WAPL, DNAJB12, TNPO2, NBN, ARID1B, CEP63, FBXO28, CYB5D1, NUBP1, CPSF3, CHD5,
TRIB2, INPP5E, LOC128125816, DCUN1D3, KIF1C, ZDHHC20, HLA-E, GPX4, SLFN5, RCN2, BMP1, EGLN2, LAMA5, GPX8, PPP1R2, HSD11B2, SLC16A7, WDR35, PALS1, DHX58, FARP1, HEATR5A, PHF20L1, PIP4K2A, COL1A1,
WDR83OS, ONECUT2, DAPK3, YIPF4, MXI1, AKNA, SORL1, RAPH1, NLGN1, RIF1, PCM1, KDM4A, BDKRB2, FBXO25, PDE4B, GIGYF1, NOP56, KIRREL1, ACTR2, ENTPD4, SLC25A45, TOP2A, CMTM4, TMEM161A, DDR1,
FAM120C, MUL1, DENND1A, STIP1, MTFR1L, ZNFX1, RUFY2, MRTFB, LRFN1, SH2B1, EFR3A, DLG1, MYO1D, RBM12, MRGBP, ATP6V0A2, WBP1, IL33R, TRAIP, CD2AP, ZNRF1, RALBP1, MICAL3, PYGL, CES2,
TTC28, SLC25A38, RTCB, CHD8, PHF21A, CPEB4, RRM2B, TXNDC12, MEF2D, ZBTB18, SCRIB, CHPF, RC3H1, EIF3M, CFLAR, USP30, PLCXD1, HUS1, MTCL2, NECTIN1, GPHN, C2CD3, VPS53, NXF1, ANXA2,
KIAA0586, ARF6, CLP1, TRPV2, PAK4, PPP6R1, ZNF24, FASN, RPS29, NCK2, ZNF283, DGKG, PWP2, ZSWIM3, FAM43A, CCDC138, EMD, RICTOR, SLC25A37, ZBTB7A, SLC71A2, ARAP3, SHANK1, RPAP2, AMZ2,
RUSF1, ASH1L, LPIN1, RAB3GAP1, MARCHF7, LYPD3, PIK3R1, TRIM56, CCNL1, CENPN, EIF2S1, MAPK8, MEN1, INPP5K, PARPBP, ZFHX2, ZNF326, ACVR1C, LONRF2, SALL3, EML4, CORO1B, ZNF724, PLIN3, PACSIN3,
REEP2, MID1, RNF41, XPNPEP3, KIAA0319L, S1PR3, CNNM1, TRIAP1, CTSD, CCNH, FZR1, GPAT4, MED9, SLC29A2, SELENBP1, PLCB2, GRK3, MTMR4, ASIC1, CTPS2, HARS1, POGLUT1, MEPCE, LETMD1, PRR5-ARHGAP8,
ATP11B, MCC, POLA2, KIAA1549L, COL27A1, KCNS1, AFTPH, PPARA, FAM20B, FOXN3, VDAC2, NRP1, EML6, GHITM, ANKRD13C, CASP2, LEMD3, GATAD2B, CTDSPL2, CACNA2D2, HERC2, TPM3, STARD3, NOP2, PLPP5,
PRDM16, ZNRD2, PI4K2A, SH2B3, ARHGEF11, NDUFS5, USP11, ABHD12, GRIN2D, YLPM1, MSH6, DMTN, HSPA13, CDC6, CCDC120, ZNF585B, LAMC3, ME2, PAPSS2, STX17, CEP350, KLHL26, ZNF43, AFF1, DCAF16,
PTEN, KIF14, ROCK2, MRPS18B, BCAP29, MEGF8, KDM2B, COPG2, MRC2, TNFRSF1A, PLEKHM2, TIMELESS, AP3S2, PANK2, PHLPP2, WWC1, DOP1A, AP4E1, DHPS, ANKRA2, MVB12B, FBH1, WASF1, MRPL51, DUS1L,
WWC2, BCL7A, NT5DC3, SGO1, TOX2, TMC6, GDI1, ETFA, DTL, NCOR1, SPATA13, UNC45A, CHTOP, LYPLA2, PYGO1, OSTM1, RAPGEF5, PTPN23, CMIP, PLA2G15, PLEKHA1, ZDHHC5, LGALS3, NCOA4, YTHDF2,
TMEM245, MARCHF6, TLL1, SHISA7, ABCG4, ATP6V1G1, ABL1, AARS2, DDX51, TIMM50, C1orf226, HAT1, TM4SF1, NFKB1, RPTOR, LRRC23, HES1, CD83, PRKDC, ILDR1, TNKS2, EIF2AK4, MOAP1, SLC41A2, SLC46A1,
SACS, CRTC1, TTC7B, MAPK7, CSRNP1, IKZF4, TLE4, ADAM17, PFKL, RABL3, ABAT, NPM3, DPM1, SLC43A2, HACD2, BUD23, LNPK, ERCC4, FBXO22, APC, ZBTB6, CUL4B, ZSWIM1, ITPR2, MED18,
THEM6, SLC66A1, ACTG1, HEXIM1, MLLT6, RNF4, TMEM198, TRIM36, TFAM, EIF4ENIF1, SARS1, VIRMA, CACNB2, MAGT1, GCAT, GAA, MITD1, PRKCD, SKA1, SLC25A44, EXOSC6, TRIP6, KRT80, SECISBP2L, USP33,
SLC16A6, CRYZL1, B4GALT3, TMTC2, ETF1, CEP192, AKT2, MAP3K12, FLRT2, YPEL2, AHCY, SLC24A2, LY6G5B, PNPLA6, PLOD2, CHCHD1, STAT3, PHIP, SPG21, RAE1, PRDX6, TBKBP1, SYT4, FAM117B, MAGED2,
UQCR11, ZNF85, PKP4, MXRA7, SDHAF2, NEDD8, TMF1, LTBP4, MSANTD7, MRPS31, CAPN2, ANKRD9, PSMC2, EFS, COG8, ABCD4, ARFGEF2, TSPAN14, SDC1, FDPS, MRPS23, TTYH2, ZMYM6, ZNF512, KLHDC8B,
UFSP2, EPC1, ARSD, DSTYK, RALGAPB, RNF125, ZMYND8, BRPF1, FAM120B, MYH11, RPL26L1, ZCCHC17, ITPRIP, DAAM1, CAMTA1, USP9X, ADCY1, NFATC3, PLEKHG5, CCAR2, ZNF865, ZNF652, CAPRIN1, CREBBP, PUM2,
TTC3, BMPR2, UBXN2B, FNIP2, TRIM27, HIVEP3, ELFN1, STK16, EHD1, CDYL, BAG3, PNN, STK17A, HMGB3, INF2, TMEM248, MRPL15, KLHL36, RET, LANCL1, ATP8B1, TACC2, DNAJB14, TMED4, PREPL,
TMEFF1, DTNA, CDS1, MTERF3, GON4L, PKN2, SNN, GDPD5, ADGRE5, TNRC18, LRP6, GPRIN3, MRPL23, ATP13A1, PPP6C, UBOX5, GPD1L, C21orf58, LRRC28, STK3, CGGBP1, HINFP, H3C1, AGGF1, FUCA2,
TBC1D16, RAB37, TMEM41B, TRAPPC12, ADH5, CCT6A, MCFD2, MAP3K7, FAM241A, B3GNT9, ZNF451, OSBPL8, CSDE1, EHMT1, LRRC8E, CEP44, SACK1H, MCM6, WDR45B, PRR36, NACC1, MON2, ZNF331, REPIN1, PAF1,
SMG6, TCIRG1, ZNF623, ANAPC13, WASF3, RAB12, TSKU, MARK3, FBXW7, ARAP1, NUP188, DUSP9, SOS2, MAST1, ELFN2, NDRG1, CCDC97, MGAT3, MRPS5, ARMC6, IL4R, SLC25A33, CPT1C, TRAPPC10, TFDP2,
TMTC1, ANXA6, ZNF619, SAV1, FLT4, ZDHHC3, LARP4B, PITPNC1, PACC1, MTIF2, VASH1, PLPBP, TUBA4A, METTL16, ARHGAP1, LAMB1, RLIG1, AP4B1, IP6K2, PLEKHF2, ENPP5, FBXO31, ACAP2, EHMT2, KSR2,
SNX29, GNB4, RAI1, NAB2, G2E3, CACNA1B, CERS6, ZBTB5, ARHGAP12, NR2C2, SMPDL3A, SUSD6, YIPF5, TRIM11, DDB1, FAM32A, TBCD, TM7SF3, CRISPLD2, MAP3K1, ANKRD16, AACS, ITPR1, ARRB2, MIEF2,
LPP, RALGAPA1, CAMK1D, PIK3C2B, GPATCH2, KMT5C, SLC27A1, UBE4A, EPRS1, SIKE1, DNAJB9, RRAGD, LIMK1, RTN4IP1, ILF2, RHOT2, GGA3, UBE2L3, NCAPG, LTBP3, PLEKHH3, CLN8, RNF130, USP19, CCDC88A,
TRPM7, DUSP8, TOPBP1, CENPK, FOXJ3, CELF1, PAK6, CPD, CABP1, GNB1, TTI1, AMOTL2, PAIP2B, PPP1R9A, ZBTB10, ZNF225, LRCH3, NLRC5, HELB, MYO5A, SF3B1, CTNND1, RASA2, SGMS1, POLE2,
THSD4, PARP6, SGO2, SYT7, PGK1, PAX2, ABCC5, GID8, ZMYM4, COPE, RASSF7, PIK3C3, RGS2, SUGT1, RAB8B, SLC11A2, LRRC34, FSTL5, SPEG, SMC3, RPS19, NR4A1, APOBEC3C, ZNF66, ZKSCAN1,
CIAO2B, FZD5, TBCK, ABHD17C, SYNM, IRF2BPL, MOSPD2, LIFR, EXO1, CRIM1, RLF, CHSY1, PTBP2, GNPNAT1, ZNF48, MOCS2, GBF1, CNOT6L, CORO7, BCORL1, HTR7, USF2, GFOD2, KCNJ12, APOL1,
ABHD2, DR1, TUBGCP6, NFIB, NTN1, WHAMM, ARPC5L, NPLOC4, GPR107, IMPA1, PGS1, GMPS, ALKBH1, BICRAL, SFXN1, EMP2, GOLGB1, IFI6, HAUS2, ESYT2, XKR8, NPC1, ANO10, PRR7, LAMB2,
CYB561D1, TAF4B, ARHGEF3, KAT7, HIVEP1, THADA, HP1BP3, NEURL4, ZBTB41, YAF2, AMN1, PRRC2C, SSH3, E2F6, B3GALT2, SESN1, CEP57L1, BLTP3B, PITPNM3, VPS16, MBD3, PRPF19, NETO2, POMGNT2, EPS8L1,
DTX1, SCAF11, PGM1, NUDT21, SNIP1, LAMC2, MBD5, WDR62, IGDCC3, NUP43, TLK2, LSM14A, SEPTIN10, RBL1, DLGAP1, UBIAD1, EPG5, SRGN, CCDC127, ZNF134, SYT11, SIRPB1, PRRG1, PTPN4, CHST14,
STEAP3, NDST2, CSF1, ANKH, ARFGEF1, DNAJC8, MANEAL, MTA2, FBXO7, EFNA2, DHCR7, VWA1, BRSK2, EYA3, GANC, TIMM22, SNRNP48, SMAD6, GAS1, NREP, TRERF1, ARAF, HIP1, TMEM234, SYNGAP1,
LARGE1, MROH1, RBBP5, ELOVL5, DNM1L, SCARB2, FAT4, ESRRA, JPT2, EOGT, BMP2, DMXL2, MSANTD2, CUL7, SPRED1, MEF2A, MLH3, MALT1, VPS37A, BBS7, RTN3, SMAP1, LRRC57, ISG20L2, ARF1,
MEIS2, XIAP, ZNF862, KLK6, MMS19, CEP20, AGAP1, MAMLD1, CENPO, GAREM1, CD48, WNK2, KIAA2013, SLC16A9, R3HDM2, DPH1, TMEM208, UNC13A, RAI14, SMARCE1, MARVELD3, PLEKHA8, MTMR3, ANKRD49, ZEB2,
YJU2, IKZF2, THOC5, SLC35H1, VAC14, LARS1, IFIT2, MAST2, AP2B1, EIF1B, B4GALT5, SNU13, RTF1, PHGDH, AAK1, CNOT12, HYCC2, DDX3Y, ZNF343, MTBP, CIPC, OLFM1, CEP128, VASH2, DNAJC10,
PKP3, MYO1F, RSBN1L, NSUN4, CDK18, RGMA, AKAP11, LUC7L2, PTPRK, HNRNPUL2, ARHGEF17, PHF2, PCMTD1, SETD2, CREB3L1, CCNI, USP37, TK1, GDF11, FZD1, RBPMS2, CCNB2, SEMA7A, ILRUN, PACSIN2,
OAS3, ZMYM5, NUMBL, PHLDB2, GHR, QTMAN, EMC4, TNS3, BLOC1S4, OGFRL1, MBNL2, VGF, THG1L, URB1, FNDC3B, TYK2, PI4KB, SLC7A11, ADNP2, NUMA1, ERBIN, NDUFV1, LRP4, OTUD7B, PTGFRN,
ACOT8, STK4, NCAPH2, FUBP3, DDX39B, FIGNL1, BRI3BP, GRHL2, NFE2L1, MBNL1, BTBD3, AHDC1, SLC45A3, BAIAP3, PAQR8, LEPR, SLC35E1, PPT2, TMEM254, GALNT12, H1-10, RBM15, TAB3, PLEKHG6, NECAP1,
POLK, FZD6, TET1, CMTM8, RGMB, KRR1, AOC2, FAM8A1, TRIM39, SLC19A1, GYG1, CNN3, HSP90AB1, FBXO30, ZNF341, MAPK3, IQCB1, PRKAA1, UBAC2, MBTPS1, TIMM10B, EML3, SLC16A4, BSDC1, FOXP1,
GALNT3, PRRC1, LARP4, CLSTN1, AQR, SLC9A8, TSPYL4, RHOD, FZD7, NDUFA6, GATD1, ERH, SLC27A4, NIPA1, VPS29, INVS, SUPT20H, KLHDC10, PLAA, SNRPC, TMOD3, ITGB2, NCKIPSD, DCAF7, SLC31A1,
PUF60, MAN2B1, TAF3, ZNF335, MINPP1, ZMPSTE24, CNST, SLF1, LRRC1, TXNRD1, PLXNB2, GSE1, SH3BP2, DDAH1, PCBP3, DENND2B, HDIP1, TMEM106B, MORC2, C6orf47, PLEKHA6, CC2D1A, DLGAP5, SFT2D3, CLK2,
HLA-B, BACE2, PRELID3B, TADA2B, ZBTB33, MFSD6, WDFY3, AR, NOCT, KCNN2, CALCRL, ECD, CACFD1, TMEM147, MLH1, TPRG1L, CALY, HS3ST1, EMC8, GNA11, ADORA1, CD24, RCC2, FOXP2, DDX6,
GOLGA4, MIER1, LY75, KRT19, TMX4, AFF4, MIF4GD, UQCC1, ROBO3, TUBB, DNAJA1, CLEC16A, NACA, TOM1L1, SMAD5, G3BP2, BRD1, MTMR10, EVI5, NFKBIB, COPZ1, PA2G4, CPNE8, TMEM184B, CNEP1R1,
TANC2, TMEM268, WARS1, SPNS1, PCDHB15, NIF3L1, ITCH, MARCHF8, DMTF1, RAB11FIP4, ENSA, INTS9, OGFOD1, GATA3, ZBTB21, IL17RD, SPTLC2, UNC5B, TYRO3, SLC25A46, APEX1, MTMR12, FCHO1, NGFR, THBS3,
MMGT1, CECR2, BRD8, ECPAS, INO80D, NES, COQ10B, SORBS1, SLITRK5, FUNDC2, EFTUD2, NUP54, TGFBI, LMO4, SCD5, ZFP64, ITPKC, PITPNB, CHMP7, SCOC, SARAF, AGFG2, ZBTB44, ZNF592, CACNA1E,
THAP11, EPOR, NPAT, AIF1L, NR2F2, RWDD4, ITSN1, ABI2, IARS1, PAQR4, MED28, ZFYVE9, ERLEC1, MPLKIP, NLRX1, SLC12A8, EPHB2, DAGLA, ADGRB2, PTPN9, RBM25, RIPK2, TESK1, PACS2, TTLL5,
THAP4, PYGO2, PPP1R15A, RTL8B, UHRF1, RUBCN, PCDHGB6, STAT5B, YTHDF1, NLRP2, CEP85L, DCP1A, WDR36, SMG7, ARHGAP11A, PEX5, DCAF12, EGR3, MED12, HSPBP1, LONP1, CDKL2, STIL, SCYL2, TENM2,
EIF4G1, SYPL1, TMED7, EMP1, EMC1, TRIM38, CABYR, MIS18BP1, MZT2B, PHYKPL, USP6, BMPR1A, CDK17, UBE2G2, CSRNP2, SEMA6A, CTTNBP2NL, NSD3, GET3, CTBP1, KLHL20, TMEM214, FANCA, ATG13, CXXC1,
ANO1, SH3BGRL2, IQSEC2, KDM7A, NSD1, BRD2, UNKL, RSL1D1, VAMP2, APOOL, RBM26, FBXO5, FBXO42, ORC3, KANSL1, CAMKK1, MED25, MKKS, DDX42, ANPEP, ZNF891, HHAT, RINT1, POLD1, DMD,
KCTD13, NUDCD3, GALNT6, AFG2B, JMJD6, ZNF35, CALU, DTX4, HFE, CSNK2A1, TOR1AIP1, CHID1, SMAD2, WWP2, GIGYF2, TBC1D20, ZSWIM8, H6PD, KDM5A, ZC3H12C, PEX13, TPD52L2, CPEB3, ZNF410, ZCCHC24,
EIF4A3, TIPARP, DCTN4, ZNF419, FEM1B, NIPAL3, SERTAD4, ZNF253, RB1CC1, ITM2B, ZNF316, TRAK2, IL6ST, DNAL1, DNTTIP2, MYO1C, INTS1, DHX30, DVL1, OGT, TTF2, SFT2D2, GOSR2, GPS1, SGTA,
TSLIG2, ZMYM3, KDM6B, PDE4A, BEX4, UBA1, CIART, E2F2, C17orf58, FNBP4, RHOV, SPAG5, PDK3, HELQ, NUB1, LATS2, IRAK4, PLCG1, OSER1, SORD, UQCRC1, TOP3A, IRX5, ETS2, ZC3HAV1L,
STAMBP, MITF, HTATIP2, GATAD1, G3BP1, TSR2, MRPL30, SNX18, SOX5, KCNH3, THEM4, ENSG00000270299, FBXL14, RAP2B, MAP3K5, PKM, NKAPD1, DERL1, FARP2, GRAMD1A, MSX2, POU3F2, PLD2, SEC14L1, ZNF530,
RNF157

Targets supported by HITS-CLIP, PAR-CLIP, Western Blot (1):
- PIK3CA (phosphatidylinositol-4,5-bisphosphate 3-kinase catalytic subunit alpha)

Targets supported by HITS-CLIP, PAR-CLIP, pSILAC (141):
GEMIN5 ANKZF1 FOXRED1 PDPR RNF103 SPCS3 TOE1 EHD4 CIAO2A IFRD1 UBE2D3 CALCOCO2 PDCD10 GDE1 XPO7 PSME3 POM121 PTGS2 PXDN CUL3 EEF1E1 TMEM201 CCNK TTC9C INTS5
TPP2 GTF3C4 DOCK5 TAF9B MLLT1 BZW2 ERC1 EDEM3 NUP155 TTLL12 PUS1 POP1 QRSL1 VPS39 ANAPC1 SCRN1 NARS2 MGME1 FADS2 SLC30A1 REEP4 DSP DDX28 NCAPG2 GLB1
ODR4 TRIP12 SCAMP1 NAF1 KIDINS220 PPP1R7 CUL1 SPRYD7 SP100 TRUB2 PDCD11 UBXN8 NLE1 ELOVL1 UBAP2L TRIM24 PARVB EIF4A1 POLD2 CLUH PAAF1 RO60 UCK2 LBR RANBP6
CHAF1A PLCB3 ATG4B TYMS CYRIB ARHGAP17 ABCC1 COPS2 SLC35F6 FASTKD4 LRRC47 SEC16A DDX49 HELLS INTS7 CDIPT STIM1 DHX57 CHD3 TES GAPVD1 PPM1G TMTC3 IPO8 DUSP12
POLR1A SLC38A5 CHMP2A CS RBFOX2 MOB1A UGT8 NIPBL SLC38A1 PPID TCOF1 CLPX AHCTF1 AURKA TUBGCP2 WDR33 PCYT1A CHRAC1 TMEM167A BAG5 ASCC3 MAT2B KCTD12 IGSF3 NAA25
SLC25A32 WDR74 PAFAH1B3 SEC23B DNAJC1 DNAAF5 RNF40 DDX21 KIF2A OTULINL WDR75 IGF2BP3 PIGU LLPH PDHX POM121C

Targets supported by HITS-CLIP, PAR-CLIP, pSILAC, qCLASH (35):
- ABCB10 (ATP binding cassette subfamily B member 10)
- ALG3 (ALG3 alpha-1,3- mannosyltransferase)
- CHD1 (chromodomain helicase DNA binding protein 1)
- CHD4 (chromodomain helicase DNA binding protein 4)
- COIL (coilin)
- CPSF1 (cleavage and polyadenylation specific factor 1)
- CSNK1D (casein kinase 1 delta)
- DIAPH1 (diaphanous related formin 1)
- DLAT (dihydrolipoamide S-acetyltransferase)
- DSG2 (desmoglein 2)
- ERGIC3 (ERGIC and golgi 3)
- GLO1 (glyoxalase I)
- GSPT1 (G1 to S phase transition 1)
- HS2ST1 (heparan sulfate 2-O-sulfotransferase 1)
- INPPL1 (inositol polyphosphate phosphatase like 1)
- LPCAT3 (lysophosphatidylcholine acyltransferase 3)
- LPGAT1 (lysophosphatidylglycerol acyltransferase 1)
- MARS1 (methionyl-tRNA synthetase 1)
- NEDD4 (NEDD4 E3 ubiquitin protein ligase)
- NUP214 (nucleoporin 214)
- PEX11B (peroxisomal biogenesis factor 11 beta)
- POLR1B (RNA polymerase I subunit B)
- PRRC2A (proline rich coiled-coil 2A)
- QARS1 (glutaminyl-tRNA synthetase 1)
- RAB3GAP2 (RAB3 GTPase activating non-catalytic protein subunit 2)
- SCD (stearoyl-CoA desaturase)
- SCYL1 (SCY1 like pseudokinase 1)
- SLC25A24 (solute carrier family 25 member 24)
- SLC30A7 (solute carrier family 30 member 7)
- TMED5 (transmembrane p24 trafficking protein 5)
- TPBG (trophoblast glycoprotein)
- USP10 (ubiquitin specific peptidase 10)
- UTP6 (UTP6 small subunit processome component)
- XPO5 (exportin 5)
- XRN1 (5'-3' exoribonuclease 1)

Targets supported by HITS-CLIP, PAR-CLIP, qCLASH (595):
ABCC2 ABCC3 ABI3BP ACER2 ACOX1 ACTN1 ACTR3 ADCY3 ADM ADO AGFG1 AGO3 AGPAT5 AGPS AHSA1 AJUBA AKAP12 AKR1B1 ALG8 ALG9 ALMS1 AMD1 ANKFY1 ANKRD17 ANKRD26
ANKRD28 ANXA5 AP3D1 APEH API5 ARF4 ARHGAP21 ARHGEF40 ARHGEF7 ARID2 ARID5B ARIH1 ARL4D ARPC2 ARPP19 ARRDC3 ASF1B ATF6B ATP11A ATP5MC3 ATP6V1B2 ATPAF1 ATR ATXN2 ATXN2L
AUP1 BAG6 BAZ2A BCAM BCL2L11 BDP1 BICC1 BIRC6 BLTP2 BMP5 BPTF BRAF BRWD3 BZW1 C8orf76 CACUL1 CAD CAPZA1 CARD10 CARM1 CASK CASP4 CAV1 CCDC71L CCDC87
CCNG1 CCNJ CCNT1 CCNT2 CCT2 CD164 CDC123 CDC27 CDC34 CDIN1 CDK12 CDK13 CDK16 CDK6 CDK8 CDR2L CDV3 CEBPD CHD2 CHIC1 CIC CLCF1 CLSTN3 CNNM2 CNP
COG1 COL4A1 COL4A2 COPA COPS3 CPEB2 CPOX CREB3L2 CRNKL1 CRTAP CRTC2 CRYBG3 CSTF1 CXCL16 DAB2IP DBF4 DBT DCAF10 DDI2 DDIT4 DDX19A DENND4B DENND5B DESI2 DHCR24
DHRS3 DHX29 DHX38 DIP2B DNAJA2 DNPEP DST DUSP1 DVL3 DYNLL2 E2F7 EDC4 EEF1AKMT4 EEF1G EIF3A EIF3J EIF3L EIF4B EIF4EBP2 ELL2 EMC2 EMSY ENSG00000198211 ENSG00000250644 ENTPD7
ENY2 EP300 EREG ERLIN1 ERN1 ESRP1 ESRP2 EWSR1 EXOC4 EXOC6B EXT1 FAF1 FAF2 FAM199X FAM91A1 FBRSL1 FBXW5 FCHSD2 FGD1 FGFRL1 FHIP2A FHOD3 FKBP10 FLNA FLNC
FMC1-LUC7L2 FMNL2 FRAS1 FTH1 FUCA1 GAB2 GABARAPL1 GALK1 GAN GARS1 GCN1 GFPT1 GINS2 GIT2 GMPPB GNAS GOLGA2 GPATCH8 GPI GPN2 GPR137B GPR39 GSK3B GTF3C1 HCFC1
HDAC6 HDAC7 HEATR3 HEG1 HIF1A HIF1AN HLA-A HM13 HNRNPA1 HNRNPA3 HOXA1 HSP90B1 HSPA8 HTT HYOU1 ICMT IDE IER3 IGBP1 IK IMMT INTS2 INTS4 INTS6 IRAK1
IRAK2 IREB2 IRGQ IRS1 IRS2 ITGB3 JARID2 JMY JOSD1 JUND KAT2A KAT5 KCMF1 KCTD10 KDM2A KDM5B KDM6A KHSRP KIAA0930 KIAA1549 KIF20A KIF5B KMT2B KMT2C KPNA4
KPNA6 KPNB1 KRT18 LAMP1 LAPTM4A LARGE2 LCMT2 LDB1 LIMD2 LNPEP LOC112694756 LRBA LRCH4 LRRK1 LRWD1 LSM8 LTA4H MAN2A1 MAP1B MAP4K2 MAP4K3 MAPK1 MAPKAPK5 MAT2A MBD2
MCM3AP MCM4 MCU MDN1 MED13 MED14 METTL14 MEX3A MFHAS1 MICAL2 MIDN MIER2 MINDY2 MKNK2 MON1B MOV10 MRPL17 MRPS35 MRPS9 MT-CYB MT-ND3 MTDH MTMR14 MTOR MYCBP2
MYLIP NARF NARS1 NAV2 NCBP1 NCBP3 NCEH1 NCKAP1 NCS1 NDFIP2 NECTIN3 NEDD4L NF1 NFAT5 NHLRC2 NHSL3 NOC3L NPEPPS NR1D2 NRBF2 NRDC NRDE2 NT5DC2 NUAK2 NUFIP2
OGA ONECUT3 OPA3 ORAI3 OSBP OTUB1 OTUD6B PABPC4 PAICS PALM2AKAP2 PANK3 PAPOLA PAQR3 PARD3 PARP14 PATL1 PAXIP1 PCF11 PCNX2 PDCD6IP PDLIM5 PDS5A PEX19 PFKFB3 PHF1
PHF19 PHF3 PHF8 PHKA1 PIGP PITPNA PITPNM1 PKD1 PLAU PLBD2 PLK3 PLOD1 PLP2 PLXND1 PMPCA PMPCB POLE POLR2D POLR3A POMT2 PPAT PPFIA1 PPM1D PPP1CC PPP3CA
PPP3CC PRDM4 PRPF40A PRR12 PRSS22 PRSS8 PSENEN PSMB2 PSMB4 PSMB6 PSME4 PTBP1 PTPRG PTRHD1 PUS7L PWWP2A QKI RAB10 RAB35 RAB40C RAC1 RAD23B RAD50 RALGAPA2 RANBP10
RANBP2 RASA1 RBM24 RBM27 RBM33 RBM39 RBMS1 RBMS2 REEP3 REEP5 RELA RETREG2 RETREG3 REV3L REXO1 RFC1 RHOBTB3 RIOK3 RNF114 RNF115 RNF123 RNF167 RNF20 RNF213 RNF25
RPL14 RPL23A RPL31 RPLP0 RPN2 RPS24 RPS6KB1 RSF1 RSKR RTKN RUFY3 SAFB SART3 SCAMP2 SCAMP3 SDHC SEC63 SECISBP2 SEMA4C SEPTIN9 SERBP1 SERINC3 SETD1B SETX SF3A3
SFSWAP SHKBP1 SHMT2 SIK1 SKIL SLC10A7 SLC12A2 SLC16A3 SLC19A2 SLC20A1 SLC22A23 SLC25A36 SLC25A6 SLC26A6 SLC35F5 SLC75A1 SLC7A5 SLK SMAD7 SMARCA5 SMARCB1 SMARCC2 SMCHD1 SMCR8 SMPD4
SMU1 SMURF2 SND1 SNX1 SNX2 SNX27 SNX33 SOCS1 SOCS3 SP1 SPRING1 SRGAP1 SRP68 SRSF2 SSH1 ST14 STAM STK25 STT3B STXBP2 TAF10 TASOR TBC1D4 TBC1D9B TCERG1
TCTN3 TET3 THUMPD3 TJP1 TLE5 TM2D2 TM9SF2 TMEM120A TMEM135 TMEM178B TNFSF10 TOMM20 TOX4 TPR TPT1 TRAF4 TRAM1 TRAM2 TRAP1 TRIB1 TRIM33 TRIM39-RPP21 TRIM44 TRIM8 TRIOBP
TRIP13 TRPC4AP TSC22D1 TSEN34 TSPAN17 TTC17 TTYH3 TUBA4B TUBGCP3 TWF1 TXLNA TXNIP U2AF2 UBE2Z UBE3C UBN2 UBQLN4 UBR4 USP12 USP14 USP34 USP47 USP5 UTY VAPB
VEGFA VEZF1 VHL VMA21 VPS25 VPS26B WASL WBP11 WBP4 WDR11 WDR46 WDR55 WDR59 WDR6 WDR77 WEE1 WIPI2 WIZ WNK1 XRCC5 YAP1 YBX1 YBX3 YWHAG ZBED6
ZBTB37 ZCCHC3 ZCCHC8 ZDHHC18 ZFAND3 ZFC3H1 ZFP36L1 ZFR ZNF275 ZNF414 ZNF430 ZNF431 ZNF493 ZNF548 ZNF587 ZNF700 ZNF763 ZNF776 ZNF805 ZXDC

Targets supported by HITS-CLIP, pSILAC (47):
- RBM19 (RNA binding motif protein 19)
- CIAO1 (cytosolic iron-sulfur assembly component 1)
- TIMM9 (translocase of inner mitochondrial membrane 9)
- ACSL1 (acyl-CoA synthetase long chain family member 1)
- WLS (Wnt ligand secretion mediator)
- UNC13D (unc-13 homolog D)
- IMPDH1 (inosine monophosphate dehydrogenase 1)
- NSA2 (NSA2 ribosome biogenesis factor)
- APRT (adenine phosphoribosyltransferase)
- ARL15 (ARF like GTPase 15)
- PCCB (propionyl-CoA carboxylase subunit beta)
- SYNE1 (spectrin repeat containing nuclear envelope protein 1)
- PRXL2A (peroxiredoxin like 2A)
- VWA8 (von Willebrand factor A domain containing 8)
- PRIM1 (DNA primase subunit 1)
- RBFOX1 (RNA binding fox-1 homolog 1)
- TMEM65 (transmembrane protein 65)
- MCAT (malonyl-CoA-acyl carrier protein transacylase)
- MYO1E (myosin IE)
- DHX16 (DEAH-box helicase 16)
- TST (thiosulfate sulfurtransferase)
- TBC1D15 (TBC1 domain family member 15)
- PMF1 (polyamine modulated factor 1)
- TRNT1 (tRNA nucleotidyl transferase 1)
- PLXDC2 (plexin domain containing 2)
- MIPEP (mitochondrial intermediate peptidase)
- MKRN2 (makorin ring finger protein 2)
- USO1 (USO1 vesicle transport factor)
- USP15 (ubiquitin specific peptidase 15)
- CNDP2 (carnosine dipeptidase 2)
- MRM3 (mitochondrial rRNA methyltransferase 3)
- UBE2I (ubiquitin conjugating enzyme E2 I)
- NDUFAF7 (NADH:ubiquinone oxidoreductase complex assembly factor 7)
- SLC1A4 (solute carrier family 1 member 4)
- AGL (amylo-alpha-1,6-glucosidase and 4-alpha-glucanotransferase)
- MAP7 (microtubule associated protein 7)
- DNM3 (dynamin 3)
- IDI1 (isopentenyl-diphosphate delta isomerase 1)
- CCNY (cyclin Y)
- PAPSS1 (3'-phosphoadenosine 5'-phosphosulfate synthase 1)
- GFM2 (GTP dependent ribosome recycling factor mitochondrial GFM2)
- RRP7A (ribosomal RNA processing 7 homolog A)
- MIOS (meiosis regulator for oocyte development)
- SLC27A2 (solute carrier family 27 member 2)
- INTS14 (integrator complex subunit 14)
- PCYT1B (phosphate cytidylyltransferase 1B, choline)
- RRP8 (ribosomal RNA processing 8)

Targets supported by HITS-CLIP, pSILAC, qCLASH (4):
WARS2, OSBPL10, MYCBP, GATC

Targets supported by HITS-CLIP, qCLASH (104):
NUP85, HEATR6, NUP107, RAPGEF2, DHTKD1, PLEKHA7, CHGA, H1-0, ZNF486, MAP9, SLC35D2, RAB22A, EIF3CL, NOTCH2NLB, MTHFD1, SEC13, ENSG00000268400, BUB1, TOLLIP, ZCCHC10, FBXO32, ELAC2, LMLN, ENSG00000285238, USP7,
IPMK, ENSG00000273217, ENSG00000259529, TGFA, ENSG00000285901, ABRAXAS2, CNTNAP5, XPC, MAGI2, TIMM17B, GFRA1, SDHA, PCCA, ABCC4, UFM1, CEBPB, EMB, CPSF4, FKBP9, MRPS7, ABCD3, MORC4, PCSK5, ZNF99, BTF3,
HIC1, PEDS1-UBE2V1, PDSS1, GTF2I, RIMS2, RBM4B, MAP4K5, KIF23, OXSR1, VCPIP1, SERF1B, RAB34, BTRC, SUZ12, BOD1L1, LYPLA1, SMIM10L3, TMX2-CTNND1, FSTL1, NOS1AP, PPME1, RIC8A, LRCH1, CTTNBP2, PPIF,
ARHGAP42, ATAD5, URGCP-MRPS24, FOXQ1, IDH3G, TRMT13, FCHO2, SMN1, RYR2, PRODH, SLC49A4, ACTRT3, SPOCK1, MATCAP2, ZNF766, FMN2, TF, P2RX5-TAX1BP3, PON2, LIN7C, TUG1, ANKHD1, PSAT1, IQCJ-SCHIP1, WNT2B,
ENSG00000285839, DDX52, PLLP, CCDC50

Targets supported by Luciferase Reporter Assay (2):
CCNA1, LIN28A

Targets supported by Luciferase Reporter Assay, Western Blot (1):
CYP2J2

microRNA: hsa-let-7b-5p
